LHX8 (LIM homeobox 8)
Homo sapiens, ChEA3 tissue library, all tissues

Content: genes co-expressed with the factor in samples of this tissue

Co-expressed genes (300):
GPR151, MLLT11, CTC-830E23.1, TMEFF2, RP11-106M3.5, RP4-559A3.7, IGFL1P1, SYBU, CTNNA2, GABRA3, CBY3, CEP170, BUD13P1, NKX2-1, RP11-690I21.3, KLC1, ZNF708, HSDL1, FNBP1L, FRMD7, ATF7IP, FLRT3, NELL1, HCRT, DUSP18,
SPOCK3, NTRK1, GPC5, MTND1P3, EID1, GET1, PGAP1, PAFAH1B3, CALM2, CNRIP1, C17orf100, CAMKV, WASF1, CDH10, GLUD1P3, BTF3L4, ARHGAP36, BSCL2, RTN1, EIF4A1P1, RP11-368J22.2, STMN1, RGS7BP, RP11-17M15.2, DLX1,
JPT1, HNRNPH2, GNG3, YWHAQ, RTL9, INA, REEP1, MAGED4B, MTCYBP23, NUDT11, USP33, TERF2IP, ANKRD46, VSTM2A, IP6K2, DLX6, TSPAN7, BRD3, REM2, SARAF, TRAPPC13P1, ZNF821, LCORL, RP11-117N2.2, RP11-311P8.2,
ATAT1, CTD-3105H18.5, TMTC4, RP11-501C14.7, NREP, KLHL7, LHX6, TUBB3, PPP2CA, KIAA1191, DDX3P1, TCEAL7, POU3F4, CRMP1, ATAD1, RP11-569D9.5, MRPL42, MATN1, JAKMIP2, CEP170P1, GNG2, SMARCE1, TMX2-CTNND1, KRT18P55, CTC-360G5.8,
ZNF890P, MEAF6, RP11-5P18.10, MAP2, RP11-637O19.3, MAGEL2, HDAC2, ST8SIA2, SIAH3, ZNF93, MADCAM1, DPYSL5, RP11-1070A24.1, RP11-462H3.2, SKA2, TERF1P1, TUBB2A, ZNF883, CYP2F2P, FXYD6, ZNF569, DLX5, MACROH2A2, L34079.2, DNAJA1,
MAPRE2, HS6ST2, RUSC2, MC4R, RP11-574K11.27, MBIP, ZNF442, SMG8, MAPK8, FKBP7, ERLEC1P1, TUBB2B, VN1R83P, CTC-459F4.6, KLHDC2, PCBP4, TUBA1A, CCNJ, DUSP12, ZNF449, MARCHF6, SPAST, MAGED4, KY, TBCB,
RP11-835E18.4, STARD3NL, RAB2A, NECAP1, RPS23P10, FNDC9, DLX2, IFIT6P, ZCCHC12, SNAPC3, NHEJ1, PROKR2, MAPK10, CTA-246H3.11, ASB7, CD24, SFTA3, SLITRK6, KIF3A, PDE6D, FEZ1, CTD-2561J22.2, DUSP8P5, HDAC9, PTBP2,
PLPPR1, ZNF711, MOAP1, ZSCAN16, NCBP2, SYN3, TMEM179, SP3, C18orf32, DYNC1LI1, CCDC90B, ZFAND6, RAB1A, AMN1, CXADR, PACRG, RUNX1T1, FAM241B, MTRNR2L12, LNP1, TSPYL4, FAM13C, UBE2N, NAP1L3, RP11-350D17.3,
RP11-463O9.1, FGF14, COX7A2P1, FDPSP2, RAD54L2, EXOC5, RBBP4P1, PJA1, APC, VBP1, SRP9, TADA1, UBQLN2, AC009963.3, CNTN6, DMRTC1, AC012513.4, PSPHP1, GTF2IP23, CBX5, PARP2, RP13-33H18.1, NGRN, RAB28, RPL23AP23,
UBE2E3, PHYHIPL, SETBP1, STRAP, ARMCX3, TTC9B, PPIAP19, G3BP2, RTN3, MORF4L2, GSTA4, PRMT2, CCDC82, SLC35E1P1, ZNF714, RP13-582O9.6, BRINP1, ZC2HC1A, PPFIA2, PLXNA4, NOL4L, AASDHPPT, ZNF292, TMEM131L, PNMA1,
ZNF285, VPS26AP1, ZNF391, SLC32A1, RPGRIP1L, WDR47, C10orf88, ONECUT1, THAP10, GS1-124K5.10, KIFAP3, ZNF559-ZNF177, MAP1LC3B, IGLV5-52, ZNF462, ZFAND5, DGUOK, DBN1, HSD11B1L, GABRA2, MYNN, CELF3, SOX11, RNF25, RP1-37E16.12,
SPAG16, PHAF1, TLE6, USP9Y, ACTL6B, SERINC1, ABHD14A, ARMH4, PSMC1P1, GABRB3, ZNF226, USP11, TULP4, METTL14, ZNF385B, TSC22D1, FAM201B, GABARAPL2, NT5C3B, SEC61A2, TUSC3, NDRG4, ANKS1B, BEX4, CTC-338M12.13
